Organism: Homo sapiens
Source: Harmonizome dataset DisGeNET Gene-Disease Associations
Set type: disease
Association: gene-disease associations curated from genetic association studies
Measurement: genetic association by data aggregation from genome-wide association and other genetic association studies

Genes (149):
- ABCA1 (ATP binding cassette subfamily A member 1)
- ABL1 (ABL proto-oncogene 1, non-receptor tyrosine kinase)
- ADA (adenosine deaminase)
- AHR (aryl hydrocarbon receptor)
- ALB (albumin)
- APC (APC regulator of Wnt signaling pathway)
- APOA1 (apolipoprotein A1)
- AR (androgen receptor)
- BCHE (butyrylcholinesterase)
- BECN1 (beclin 1)
- BIRC3 (baculoviral IAP repeat containing 3)
- BPIFA1 (BPI fold containing family A member 1)
- BRD4 (bromodomain containing 4)
- CABS1 (calcium binding protein, spermatid associated 1)
- CALCA (calcitonin related polypeptide alpha)
- CCL11 (C-C motif chemokine ligand 11)
- CCL27 (C-C motif chemokine ligand 27)
- CCL4 (C-C motif chemokine ligand 4)
- CCL4L1 (C-C motif chemokine ligand 4 like 1)
- CCL4L2 (C-C motif chemokine ligand 4 like 2)
- CCL5 (C-C motif chemokine ligand 5)
- CCR1 (C-C motif chemokine receptor 1)
- CD177 (CD177 molecule)
- CD274 (CD274 molecule)
- CD47 (CD47 molecule)
- CEACAM5 (CEA cell adhesion molecule 5)
- CEBPB (CCAAT enhancer binding protein beta)
- CEL (carboxyl ester lipase)
- CLCA1 (chloride channel accessory 1)
- CLEC9A (C-type lectin domain containing 9A)
- COL1A1 (collagen type I alpha 1 chain)
- COX8A (cytochrome c oxidase subunit 8A)
- CRP (C-reactive protein)
- CRTC2 (CREB regulated transcription coactivator 2)
- CRTC3 (CREB regulated transcription coactivator 3)
- CSF2 (colony stimulating factor 2)
- CSF3 (colony stimulating factor 3)
- CSF3R (colony stimulating factor 3 receptor)
- CTSA (cathepsin A)
- CXCL1 (C-X-C motif chemokine ligand 1)
- CXCL10 (C-X-C motif chemokine ligand 10)
- CXCL12 (C-X-C motif chemokine ligand 12)
- CXCL2 (C-X-C motif chemokine ligand 2)
- CXCL5 (C-X-C motif chemokine ligand 5)
- CXCL8 (C-X-C motif chemokine ligand 8)
- CXCR2 (C-X-C motif chemokine receptor 2)
- CXCR4 (C-X-C motif chemokine receptor 4)
- CYSLTR1 (cysteinyl leukotriene receptor 1)
- EGFR (epidermal growth factor receptor)
- ELANE (elastase, neutrophil expressed)
- ELK3 (ETS transcription factor ELK3)
- EPHB1 (EPH receptor B1)
- ESR1 (estrogen receptor 1)
- FAS (Fas cell surface death receptor)
- FEV (FEV transcription factor, ETS family member)
- FFAR4 (free fatty acid receptor 4)
- GABPA (GA binding protein transcription factor subunit alpha)
- GPT (glutamic--pyruvic transaminase)
- GSTM1 (glutathione S-transferase mu 1)
- GSTM2 (glutathione S-transferase mu 2)
- GZMB (granzyme B)
- HIF1A (hypoxia inducible factor 1 subunit alpha)
- IFNG (interferon gamma)
- IL10 (interleukin 10)
- IL13 (interleukin 13)
- IL15 (interleukin 15)
- IL17A (interleukin 17A)
- IL17F (interleukin 17F)
- IL1A (interleukin 1 alpha)
- IL1B (interleukin 1 beta)
- IL1R1 (interleukin 1 receptor type 1)
- IL1RN (interleukin 1 receptor antagonist)
- IL23A (interleukin 23 subunit alpha)
- IL25 (interleukin 25)
- IL33 (interleukin 33)
- IL4 (interleukin 4)
- IL4R (interleukin 4 receptor)
- IL5 (interleukin 5)
- IL6 (interleukin 6)
- IL7 (interleukin 7)
- ITGAM (integrin subunit alpha M)
- ITGB2 (integrin subunit beta 2)
- JAK2 (Janus kinase 2)
- LGALS3 (galectin 3)
- LTA4H (leukotriene A4 hydrolase)
- LTB4R2 (leukotriene B4 receptor 2)
- MAP2K3 (mitogen-activated protein kinase kinase 3)
- MAP3K19 (mitogen-activated protein kinase kinase kinase 19)
- MAP3K8 (mitogen-activated protein kinase kinase kinase 8)
- MAPK3 (mitogen-activated protein kinase 3)
- MCAM (melanoma cell adhesion molecule)
- MIF (macrophage migration inhibitory factor)
- MMP8 (matrix metallopeptidase 8)
- MMP9 (matrix metallopeptidase 9)
- MPO (myeloperoxidase)
- MUC5AC (mucin 5AC, oligomeric mucus/gel-forming)
- MUC5B (mucin 5B, oligomeric mucus/gel-forming)
- MVK (mevalonate kinase)
- MYD88 (MYD88 innate immune signal transduction adaptor)
- MYDGF (myeloid derived growth factor)
- NFE2L2 (NFE2 like bZIP transcription factor 2)
- NLRP3 (NLR family pyrin domain containing 3)
- NR3C1 (nuclear receptor subfamily 3 group C member 1)
- OTULIN (OTU deubiquitinase with linear linkage specificity)
- PADI4 (peptidyl arginine deiminase 4)
- PARP9 (poly(ADP-ribose) polymerase family member 9)
- PDE4A (phosphodiesterase 4A)
- PGP (phosphoglycolate phosphatase)
- PLAAT4 (phospholipase A and acyltransferase 4)
- PON2 (paraoxonase 2)
- PPARG (peroxisome proliferator activated receptor gamma)
- PPM1D (protein phosphatase, Mg2+/Mn2+ dependent 1D)
- PREP (prolyl endopeptidase)
- PTAFR (platelet activating factor receptor)
- PTGDR (prostaglandin D2 receptor)
- RAC2 (Rac family small GTPase 2)
- RIGI (RNA sensor RIG-I)
- RNASE3 (ribonuclease A family member 3)
- ROBO3 (roundabout guidance receptor 3)
- SARS1 (seryl-tRNA synthetase 1)
- SARS2 (seryl-tRNA synthetase 2, mitochondrial)
- SCNN1B (sodium channel epithelial 1 subunit beta)
- SELE (selectin E)
- SETBP1 (SET binding protein 1)
- SFTPD (surfactant protein D)
- SIGLEC9 (sialic acid binding Ig like lectin 9)
- SLC26A4 (solute carrier family 26 member 4)
- SLC27A5 (solute carrier family 27 member 5)
- SLC35C1 (solute carrier family 35 member C1)
- SLC6A2 (solute carrier family 6 member 2)
- SMUG1 (single-strand-selective monofunctional uracil-DNA glycosylase 1)
- SPP1 (secreted phosphoprotein 1)
- TAC1 (tachykinin precursor 1)
- TACR1 (tachykinin receptor 1)
- TBX21 (T-box transcription factor 21)
- TCN1 (transcobalamin 1)
- TEK (TEK receptor tyrosine kinase)
- TG (thyroglobulin)
- TGFB1 (transforming growth factor beta 1)
- TLR2 (toll like receptor 2)
- TLR3 (toll like receptor 3)
- TLR4 (toll like receptor 4)
- TLR9 (toll like receptor 9)
- TNF (tumor necrosis factor)
- TNFRSF1A (TNF receptor superfamily member 1A)
- TP53 (tumor protein p53)
- TRAF3IP2 (TRAF3 interacting protein 2)
- TYROBP (transmembrane immune signaling adaptor TYROBP)
- WDR26 (WD repeat domain 26)

Gene list: Neutrophilia
Link: https://www.disgenet.org/browser/0/1/0/C0543669
